Organism: Homo sapiens
Source: Orphanet rare diseases and associated genes

Associated genes (4):
- HNF1A (HNF1 homeobox A): biomarker tested, (not yet assessed) PMID:8620471 PMID:15649945
- MITF (melanocyte inducing transcription factor): major susceptibility factor, PMID:22012259
- PBRM1 (polybromo 1): major susceptibility factor, PMID:25911086
- TMEM127 (transmembrane protein 127): major susceptibility factor, PMID:24334765

Disease: Clear cell papillary renal cell carcinoma
Clear cell papillary renal cell carcinoma is a rare, indolent subtype of clear cell renal carcinoma, arising from epithelial cells in the renal cortex. It most frequently manifests with a well-circumscribed, well-encapsulated, unicentric, unilateral, small tumor that typically does not metastasize. Clinically it can present with flank or abdominal pain or hematuria, although most patients are usually asymptomatic at the time of diagnosis. Bilateral and/or multifocal presentation should raise the suspicion of von Hippel-Lindau syndrome.
Identifier: ORPHA:404511
Parent terms: is a Clear cell renal carcinoma
